Cerebral folate deficiency
Homo sapiens, Enrichr library Rare Diseases GeneRIF Gene Lists

Set type: genes associated with a disease
Resource: https://www.ncbi.nlm.nih.gov/gene/about-generif

Genes (18):
- ANKRD11 (ankyrin repeat domain 11)
- APOE (apolipoprotein E)
- DDAH1 (dimethylarginine dimethylaminohydrolase 1)
- DHFR (dihydrofolate reductase)
- DIP2B (DIP2 acetate--CoA ligase B (putative))
- FOLR1 (folate receptor alpha)
- GLI2 (GLI family zinc finger 2)
- KCNH1 (potassium voltage-gated channel subfamily H member 1)
- MAPT (microtubule associated protein tau)
- MARK2 (microtubule affinity regulating kinase 2)
- MTHFD1 (methylenetetrahydrofolate dehydrogenase, cyclohydrolase and formyltetrahydrofolate synthetase 1)
- MTHFD1L (methylenetetrahydrofolate dehydrogenase (NADP+ dependent) 1 like)
- MTHFR (methylenetetrahydrofolate reductase)
- MTRR (5-methyltetrahydrofolate-homocysteine methyltransferase reductase)
- NPPB (natriuretic peptide B)
- PEMT (phosphatidylethanolamine N-methyltransferase)
- PTPA (protein phosphatase 2 phosphatase activator)
- SHH (sonic hedgehog signaling molecule)
